iModulon: Fur-1
Species: Escherichia coli K-12
Database: iModulonDB, PRECISE 278
Regulator: Fur
Function: Iron homeostasis
Category: Metal Homeostasis
Method: independent component analysis of RNA-seq profiles; genes with weights of opposite sign move in opposite directions

Genes (48):
- cirA (Fe-catecholate outer membrane transporter CirA): weight +0.248
- fepA (ferric enterobactin outer membrane transporter): weight +0.247
- fiu (Fe catecholate outer membrane transporter Fiu): weight +0.245
- entF (apo-serine activating enzyme): weight +0.206
- fes (ferric enterobactin esterase): weight +0.198
- entE (2,3-dihydroxybenzoate-AMP ligase): weight +0.174
- entB (enterobactin synthase component B): weight +0.173
- entD (phosphopantetheinyl transferase EntD): weight +0.169
- ybiX (PKHD-type hydroxylase YbiX): weight +0.169
- entC (isochorismate synthase EntC): weight +0.166
- fhuE (ferric coprogen/ferric rhodotorulic acid outer membrane transporter): weight +0.164
- ybdZ (enterobactin biosynthesis protein YbdZ): weight +0.161
- entA (2,3-dihydro-2,3-dihydroxybenzoate dehydrogenase): weight +0.156
- entH (proofreading thioesterase in enterobactin biosynthesis): weight +0.150
- nrdF (ribonucleoside-diphosphate reductase 2 subunit beta): weight +0.125
- yjjZ (DUF1435 domain-containing protein YjjZ): weight +0.120
- nrdE (ribonucleoside-diphosphate reductase 2 subunit alpha): weight +0.119
- nrdI (dimanganese-tyrosyl radical cofactor maintenance flavodoxin NrdI): weight +0.115
- entS (enterobactin exporter EntS): weight +0.107
- ydiE (PF10636 family protein YdiE): weight +0.106
- yncE (PQQ-like domain-containing protein YncE): weight +0.105
- sodB (superoxide dismutase (Fe)): weight -0.105
- nrdH (glutaredoxin-like protein NrdH): weight +0.104
- fepC (ferric enterobactin ABC transporter ATP binding subunit): weight +0.103
- fepG (ferric enterobactin ABC transporter membrane subunit FepG): weight +0.096
- fepD (ferric enterobactin ABC transporter membrane subunit FebD): weight +0.090
- sufD (Fe-S cluster scaffold complex subunit SufD): weight +0.086
- fepB (ferric enterobactin ABC transporter periplasmic binding protein): weight +0.085
- sufE (sulfur carrier protein SufE): weight +0.084
- fecR (ferric citrate regulator FecR): weight +0.083
- sufA (iron-sulfur cluster insertion protein SufA): weight +0.082
- sufS (L-cysteine desulfurase): weight +0.081
- sufC (Fe-S cluster scaffold complex subunit SufC): weight +0.081
- sufB (Fe-S cluster scaffold complex subunit SufB): weight +0.081
- yddB (putative TonB-dependent receptor YddB): weight +0.078
- yddA (ABC transporter family protein YddA): weight +0.077
- fecI (RNA polymerase sigma factor FecI): weight +0.076
- fepE (polysaccharide co-polymerase family protein FepE): weight +0.068
- b4582_1: weight +0.068
- pqqL (periplasmic metalloprotease): weight +0.067
- fecA (ferric citrate outer membrane transporter): weight +0.064
- ybiI (zinc finger domain-containing protein YbiI): weight +0.063
- fhuD (Fe(3(+)) hydroxamate ABC transporter periplasmic binding protein): weight +0.062
- bfr (bacterioferritin): weight -0.060
- fhuC (Fe(3(+)) hydroxamate ABC transporter ATP binding subunit): weight +0.058
- fhuB (Fe(3(+)) hydroxamate ABC transporter membrane subunit): weight +0.058
- b4640_1: weight -0.058
- nfeF (NADPH-dependent Fe(3(+))-chelate reductase): weight +0.055
